Organism: Saccharomyces cerevisiae S288C
Source: Alliance of Genome Resources disease annotations
Evidence codes: IEA electronic annotation

Associated genes (1):
- CDC40 (Cdc40p): implicated via orthology, IEA based on CDC40 (Hsa)

Disease: pontocerebellar hypoplasia type 15
A pontocerebellar hypoplasia that has material basis in homozygous or compound heterozygous mutation in the CDC40 gene on chromosome 6q21.
Identifier: DOID:0112326
Synonyms: PCH15
Parent terms: is a autosomal recessive disease; is a pontocerebellar hypoplasia
